RN7SL397P
Homo sapiens, miEAA, NPInter mature

microRNAs (2):
- hsa-miR-652-3p
- hsa-miR-139-3p
